Organism: Candida dubliniensis CD36
Source: Gene Ontology annotations
Aspect: molecular function
Evidence codes: IEA electronic annotation

Genes annotated directly: enables, IEA (18):
DFR1, GLR1, CD36_18330, CD36_10590, HOM2, SSP96, CD36_01120, FMO1, TDH3, ZWF1, OYE32, GND1, CD36_85770, TYR1, CD36_22100, PRO2, HPD1, HOM6

Further genes annotated to more specific terms (1):
ARG5,6

GO term: NADP binding
Binding to nicotinamide-adenine dinucleotide phosphate, a coenzyme involved in many redox and biosynthetic reactions; binding may be to either the oxidized form, NADP+, or the reduced form, NADPH.
Identifier: GO:0050661
Synonyms: nicotinamide adenine dinucleotide phosphate binding
Parent terms: is a adenyl nucleotide binding
Child terms with annotated genes: NADP+ binding (1)
